Organism: Mus musculus
Source: miEAA, miRBase Cluster precursor

microRNAs (2):
mmu-mir-7079, mmu-mir-7080

microRNA set: chr8 123104975 123130172
